Term: ulcerative colitis
Species: Homo sapiens
Database: DISEASES (Jensen lab), experiments channel; confidence from 1 to 5
Description: A colitis that is predominantly confined to the mucosa located in colon and includes characteristic ulcers, or open sores.
Identifier: DOID:8577
Synonyms: colitis gravis; Idiopathic Proctocolitis; inflammatory bowel disease, ulcerative colitis type
Parent terms: is a autoimmune disease of gastrointestinal tract; is a colitis; is a primary immunodeficiency disease

Genes annotated directly: confidence 1, TIGA (290):
AAMP, ABI1, ACAP3, ADAD1, AHR, ALG12, ANKRD26, ANKRD33B, AP4B1, ARPC2, ARSI, ATG5, ATP6V0A1, ATP6V1F, AUH, AURKAIP1, B3GALT6, BCL2L15, BLTP1, BOLL, BRD2, C1QTNF12, CALHM4, CALHM5, CALHM6,
CALM3, CAMK2A, CAPSL, CATIP, CATSPER3, CAVIN1, CCDC82, CCL20, CCNL2, CCNY, CCR2, CCR5, CCRL2, CD244, CD5, CD6, CDC37, CDH1, CDH3, CDX1, CEBPA, CELSR3, CEP72, CHP1, CHP2,
CNTF, COL7A1, CPTP, CRELD2, CREM, CTIF, CTSD, CUL2, CXCR1, CXCR2, CYTH1, DACT3, DAP, DAW1, DBN1, DCLRE1B, DCTPP1, DSE, DVL1, EDEM2, EIF6, EMSY, ERBB2, EVX1, EXD1,
F12, FAP, FCAR, FDX2, FLNC, GALC, GCA, GLYAT, GNG8, GPBAR1, GPR65, GRB7, GRK6, GSDMA, GSDMB, HIPK1, HLA-C, HLA-DMA, HLA-DMB, HLA-DOA, HLA-DOB, HLA-DPA1, HLA-DPB1, HLA-DQB2, HMGXB4,
HMOX1, HOXA1, HOXA10, HOXA11, HOXA13, HOXA2, HOXA3, HOXA4, HOXA5, HOXA6, HOXA7, HOXA9, ICAM1, ICAM3, ICAM4, ICAM5, ID4, IFIH1, IKZF1, IL17REL, IL5, IL7R, INSL4, INTS11, IP6K2,
IRF1, IRF5, ITGAL, ITLN1, ITLN2, JRKL, KCP, KIR2DL1, KIR2DL4, KIR3DL1, KIR3DL2, KPNA7, LITAF, LMAN2, LPXN, LRP3, LRRC2, LRRC32, LRRC3C, LSP1, LTF, LY9, MAGI3, MAML2, MCM5,
MIEN1, MLC1, MMP24, MMP24OS, MOV10L1, MRPL20, MRPL23, MRPL4, MXD3, MXRA8, MYL11, NCKIPSD, NCR1, NLRP2, NLRP7, NOTCH1, NSD1, NUSAP1, OIP5, ORMDL3, OSMR, PCBD2, PDE4A, PDGFB, PDGFRB,
PFKFB4, PFN3, PGAP3, PIM3, PITX1, PLGRKT, PNKD, PNMT, POLR1C, PRDM1, PRELID1, PRKCB, PRKD2, PROCR, PRR7, PSMB8, PSMB9, PSMD3, PSMG2, PTGIR, PTPN2, PUSL1, RAB24, RAVER1, REV3L,
REXO2, RFT1, RGS14, RICTOR, RLN1, RLN2, RMI2, RPL3, RTP3, RUFY4, SACK1C, SCNN1D, SCYGR6, SCYGR7, SCYGR8, SDF4, SEMA6D, SEPHS2, SEPTIN1, SFMBT1, SLC11A1, SLC15A3, SLC19A3, SLC22A4, SLC22A5,
SLC26A6, SLC34A1, SLC35D1, SLC60A2, SLC6A7, SLC7A10, SLC9A3, SMAD7, SMURF1, SNN, SPEF2, SPMIP1, SPMIP7, STARD3, STAT1, STAT3, STAT4, STAT5A, STAT5B, STIMATE, STRN4, SYNGR1, SYT8, TAP1, TAP2,
TAS1R3, TCAP, TCF4, TET2, TMBIM1, TMEM109, TMEM132A, TMEM89, TNFRSF4, TNFSF8, TNNI2, TNNT3, TNPO3, TOM1, TPPP, TRAF3IP2, TRAPPC3L, TTC33, TTLL8, TXNDC11, TYK2, UBE2J2, UCN2, UGT3A1, UQCC1,
UQCRC1, USP36, WDR88, ZBTB40, ZFP90, ZFP91, ZGLP1, ZNF48, ZNF688, ZNF747, ZNF764, ZNF768, ZNF771, ZPBP, ZPBP2

Genes annotated directly: confidence 2, TIGA (183):
TMCO4, NOD2, THEM5, PARK7, APEH, PUS10, GMPPB, TENT4B, DLD, ZGPAT, RNF186, FKBPL, ICOSLG, MCCD1, IL12B, INPP5D, NXPE1, SLC26A3, CYP21A2, AGPAT1, GATD3, HES5, C4B, RNPEPL1, HNF4A,
CFB, PTPN22, CCHCR1, ENTR1, IL12RB2, RCL1, DUSP28, PSMG1, IRF8, TCF19, IL23R, SLC39A8, PLCL1, AMZ1, C2CD4D, CCDC187, OTUD3, SLC39A11, RTEL1, INPP5E, SEC16A, GPSM3, IL20, CAMSAP2, AGER,
EHMT2, FOXO1, MST1, PSORS1C2, IL1R1, FCGR2A, DDX39B, INAVA, PANK4, CARD9, NXPE4, SLC25A28, ADCY7, PHTF1, DYRK3, TNXB, NKX2-3, GOT1, PLA2G2E, DNLZ, AQP12A, EGFL8, C2, KIF1A, HLA-DRB1,
BRD7, CBLL1, REL, PRXL2B, NFKBIL1, C4A, SAG, TNF, PSORS1C1, IL1R2, NOTCH4, SKIC2, MANBA, NKD1, PEX13, ATF6B, PBX2, GPSM1, KIF21B, IFNG, NELFE, IL26, BRWD1, STMN3, CARD11,
UTS2, BTNL2, CYLD, C6orf15, MMEL1, RNF123, TNFSF15, IKZF3, LTA, SNAPC4, NR5A2, ANKMY1, ATP6V1G2, HSPA6, TRAPPC10, NXPE2, SNX20, TNFRSF14, ARFRP1, ZBTB12, HLA-DRA, RNF5, ERRFI1, TNFRSF6B, IL19,
PLCH2, LINGO4, RORC, AMIGO3, NEU1, DGKD, TTPAL, RIIAD1, TDRKH, LAMB1, HLA-DQA2, ZBTB46, TNFRSF9, TSBP1, R3HDML, PKIG, INSL6, LTB, PLA2G2A, OAZ3, WHR1, HLA-DRB5, DXO, AQP12B, SLC44A4,
TTYH3, GMEB2, LIME1, IL10, SERINC3, GPR25, HLA-DQA1, ATG16L1, IP6K1, AIRE, POU5F1, FCGR3A, MICB, TEX48, MAPKAPK2, TTC34, GNA12, SANBR, NFKB1, C1orf141, CAPN10, THEM4, DNMT3L, PMPCA, PRRT1,
GPR35, JAK2, RSBN1, PPT2, PWP2, BSN, MRPL9, SLC2A4RG
